Organism: Mus musculus
Source: miEAA, NPInter mature

microRNAs (2):
- mmu-miR-1948-3p
- mmu-miR-709

microRNA set: Abhd1
